Lung - Macrophages (cell type enriched in tissue)
Homo sapiens, Human Protein Atlas

Genes (165):
COMMD9, AMDHD2, GRB2, FPR3, CYP27A1, SLC7A7, CCL18, CREG1, EDEM2, CLN6, MPEG1, IGSF6, MS4A4A, CTSS, APOC2, CD180, IFI30, FTL, LAIR1, ABHD12, FTCDNL1, HVCN1, C1QA, CD163, C1QC,
TMIGD3, ATP6V0E1, MPND, NEFH, PRSS36, TMEM86A, FLVCR2, DLEU7, MS4A7, CD33, PPT1, VSIG4, SLC38A7, MDH1, SIGLEC7, SCPEP1, NAGPA, MAN2B1, DNASE2, LIPA, APOE, SUSD1, TSPO, AKR1A1, MFSD1,
CD300LF, F13A1, SNX2, CAPG, TFEC, GBA1, ATP6V1F, MACROH2A1, SLC15A3, GNPDA1, CD300C, GLMP, IDH1, AP1B1, DOK1, PYCARD, DNASE2B, FCGR1A, IRF5, GPX1, CDK5, SLAMF8, MR1, TIPE2, GRN,
FUCA1, CPVL, CSF1R, TREM2, TBXAS1, SLC1A3, TMEM236, ARPC1B, LYSET, C1QB, IRF8, CORO1B, PSAP, RNASE6, CTSA, ACOT4, APOC1, KMO, GPR34, HEXB, GLB1, GAA, MS4A6A, AGRP, LAMP1,
SNX8, G6PD, LRPAP1, DNAJC5B, MRC1, ADORA3, MARCO, STAC3, SYK, NPL, EMILIN2, PTAFR, OTOA, ACP5, CYBB, KCNAB2, TCN2, RENBP, RAB42, CTSZ, SCIMP, CTSC, C3AR1, GM2A, FOLR2,
VAC14, TMEM150B, KCNK13, MCOLN1, UNC93B1, TPP1, ARL11, ATP6AP1, LY86, P2RX4, SOWAHD, CTSD, PEPD, GPNMB, CD52, LAPTM5, SDSL, TNFSF13, SLCO2B1, PLA2G15, TYROBP, CD68, HLA-DMB, TOR2A, GCHFR,
FCGR3A, MSR1, SIGLEC1, MAFB, SLC31A2, RBP4, SLC16A6, ATP6V0C, WDR81, ADA2, SLC35F6, WDFY4, CTSB, LGALS9, CSTB
